Selective Tooth Agenesis 4
Rattus norvegicus, Rat Genome Database disease ontology annotations

Identifier: DOID:9008653
Synonyms: Lateral Incisors, Absence of; Lateral Incisors, Pegged or Missing; STHAG4; Succedaneous Teeth, Agenesis Of; TOOTH AGENESIS, SELECTIVE, 4, WITH OR WITHOUT ECTODERMAL DYSPLASIA
Parent terms: is a tooth agenesis
Evidence codes: ISO sequence orthology

Genes annotated directly (1):
- Wnt10a (Wnt family member 10A): ISO from CTD; ISO from OMIM; ISO from ClinVar PMID:19559398
